# nuclear lumen

Organism: Canis lupus familiaris
Source: Gene Ontology annotations
Aspect: cellular component
Further genes annotated only to more specific terms: 2706
Evidence codes: IEA electronic annotation

The volume enclosed by the nuclear inner membrane.

Genes annotated directly: located in, IEA (56):
ZNF689, PRPF40B, ZNF300, CXXC1, ZNF354B, ADAR, A0A8I3MJY8, NCAPD3, ZNF829, MCM2, SMC3, CUL2, LIG3, ZNF275, ZNF630, PAXIP1, LOC482280, TNPO1, SATB1, MLH1, ZNF182, SF3B1, POLE2, A0A8I3RZN4, LOC119863914,
NKTR, ZNF410, NCAPG2, BNC1, NEK2, WAPL, ZNF404, ZNF285, SYNE2, PPIG, LOC102152670, LOC484341, REV3L, A0A8I3MH75, ZNF169, POLR3B, ZNF146, TRIM24, LOC481675, LMNA, ZNF605, ACIN1, ZNF879, PUS1, SATB2,
ZNF432, ZNF248, GINS2, LOC477391, LOC119878743, KAT8

Identifier: GO:0031981
Parent terms: is a intracellular organelle lumen; part of nucleus
Child terms with annotated genes: nuclear exosome (RNase complex) (14); nuclear chromosome (175); nucleoplasm (2294); nucleolus (704); nuclear matrix (61); nuclear proteasome complex (1); nuclear periphery (21); perinucleolar compartment (2)
